# increased ergosta-5,7-dienol level

Organism: Schizosaccharomyces pombe
Source: PomBase single-locus phenotype annotations

A cell phenotype observed in the vegetative growth phase of the life cycle in which the amount of ergosta-5,7-dienol measured in a cell is higher than normal.

Genes whose perturbation gives this phenotype (1):
- dap1 (cytochrome P450 regulator Dap1): dap1delta (deletion, Enzyme assay data) PMID:17276356

Identifier: FYPO:0008298
Parent terms: is a increased level of substance in cell during vegetative growth
